Transcription factor: RBSN (rabenosyn, RAB effector)
Species: Homo sapiens
Database: ChEA3 tissue library, urinary
Content: genes co-expressed with the factor in samples of this tissue

Co-expressed genes (300):
NR2C2, CAPN7, MRPS25, COL6A4P1, GNAT3, RPS3AP53, AC090954.5, CCDC174, AC073850.6, GOLGA2, CD36, TEKTL1, ELOA3BP, NSD2, NAA11, GTF3AP1, RPL5P23, COL22A1, AC002366.3, KRT75, ZNF812P, OR11H13P, TARBP1, USP17L7, RP11-496I2.7,
ZNF121, RP11-132J14.3, SRRM5, WASF5P, UVSSA, IFI16, ZNF544, LETM1, RALGAPA2, FHAD1, ZNF440, ZFAT, FAM53A, OR2N1P, ZNF561, TSEN2, ZNF324, EIF2AK2, POLR1A, ZNF551, CTD-2138O14.1, ST3GAL1, PCGF3, MAVS, RP11-122G18.9,
TAS2R39, GAPDHP76, ZNF507, NSD3, PIGG, ZNF8, FOXA1, HELZ2, CTD-2566J3.2, NTPCR, ZNF799, B3GALNT2, FAM186B, FAM194C, VHL, ZNF559, IDUA, FBXO41, RP11-575N15.1, ZNF772, UBR5, RP11-146E13.5, PCDHA10, OR2J2, ZNF584,
CTBP1, RP11-1023L17.2, FMO7P, ZNF558, THADA, SLC35E2A, ADAR, ZNF329, TAF1D, TTPAL, ZNF8-ERVK3-1, RBM12B, ZNF266, NDUFAF6, RPL9P32, SIDT1, ZNF17, ZNF234, PPP2R3B, ZNF283, FLVCR1, TUBGCP4, SLX4IP, RAB3D, SLFNL1,
DUXAP9, HOXA13, LNX2, SPATA31H1, ZNF543, ZNF557, CH17-212P11.4, SENP5, TMEM43, XPO4, CTD-2342N23.2, POM121L7P, LINC02210, RAD51B, TATDN2, AP5S1, NUP58, EXOC8, FOXK1, POU2F1, NAPB, S100PBP, ZNF587, IRGQ, ZNF749,
RP11-124L9.1, RP11-114M5.1, APOL6, SLC35E1, METTL6, PSMG4, ZNF317, ZNF460, TAMM41, IDO1, SLC26A1, DCAF16, SARM1, ZNF721, ZSCAN29, STK35, USP17L6P, LRRC58, ZNF549, RP11-473O4.1, HSH2D, RBM28, EPHA10, NUDT19, CEP68,
ZNF518B, OR2J4P, ZNF20, CPSF2, KANSL1, RP4-800G7.3, AGO1, VIRMA, GK5, CCDC142, KRT18P59, ZSCAN25, FANCD2, CEP104, HCAR1, ZNF850, NAA25, SLC7A1, NEU3, ZNF530, NOM1, SLC10A5, ZNF548, GRHL2, EMC3-AS1,
TXLNA, DTX3L, RP11-11M20.2, ZNF207, MCM8, OR11H12, SCGB2B3P, ARL17B, ZNF619, TRMT44, CEP97, CEP76, PSMD10P1, MTBP, SAXO5, AGO3, ZNF235, OAS3, SMYD4, C20orf144, SMG1, OR2J3, UMPS, TRHR, CRLF3,
TOR1AIP2, POMK, MAPKAPK5, MYH7B, AFG2A, RNF213, NRDE2, ZNF814, RTL10, ZNF442, PPARG, ZNF514, TTC6, ZNF284, ZNF320, RP11-744J10.2, ZBTB37, TMEM33, ACVR2B, CENPL, PANK2, MTR, RP11-351E7.2, FGD5P1, CATSPER2,
RP11-430C7.2, GAK, RP11-629O1.3, TRIM27, LIG3, SMG9, ARL17A, LRIG2, ZNF264, COG2, NPIPB4, SLC30A6, MTX3, TCEANC2, ZNF714, RAD1, HEATR1, USP17L11, CTD-2623H2.7, QTRT2, ZNF639, SNIP1, SHMT1P1, XRN1, GGCX,
DSTYK, BTBD18, VMAC, MTPAP, LA16C-431H6.6, FMO8P, COA7, ZNF433, ZNF765, FEM1A, NOL9, RLIM, ELMOD3, RPS6KA5, ZNF343, ARIH1, ANKRD30BL, PUS10, ZNF136, PTCD2, MED28, TSPYL3, ZNF439, ANAPC5, ZNF169,
ZFX, ZNF620, POLR2J3, TAF8, PPARGC1B, POTEF, FAM9C, RNF169, GEN1, KBTBD12, ZNF426, ZNF700, ZRANB3, SUZ12P1, SANBR, RP11-444E17.6, ETF1P2, TBX3, RNF11P2, SELENOI, RNFT2, ZNF525, RPL31P60, KLHDC4, RP11-474L11.5
